CD4+ T cell, Ovary
Mus musculus, CellMarker 2.0

Cell Ontology: CL:0000624
Papers: Mouse Ovarian Cancer Models Recapitulate the Human Tumor Microenvironment and Patient Response to Treatment. Cell reports 2020 (PMID 31940494)
Tissue: Ovary
Condition: normal

Marker genes (3):
- Cd3e (CD3 antigen, epsilon polypeptide): reported as CD3; experiment (PMID 31940494)
- Cd4 (CD4 antigen): experiment (PMID 31940494)
- Ptprc (protein tyrosine phosphatase receptor type C): experiment (PMID 31940494)
